Organism: Rattus norvegicus
Source: Gene Ontology annotations
Aspect: biological process
Evidence codes: ISS sequence or structural similarity

Genes annotated directly (1):
- Dstyk: involved in, ISS

Further genes annotated to more specific terms (35):
Strada Lep Spdya Pdgfrb Akap13 C1qtnf9 Ppia Fgd4 Srcin1 Jak2 Stk11 Reln Pdcd10 Map3k7 Gas6 Hmga2 Ptk2b Adcyap1 Ceacam1 Nrg1 Cib1 Jtb Rhoa Pdgfb Mt3
Psmd10 Fgf1 Ereg Rap1a Adcy8 Als2 Rapgef2 Cacul1 Ppial4d Tab2

GO term: positive regulation of kinase activity
Any process that activates or increases the frequency, rate or extent of kinase activity, the catalysis of the transfer of a phosphate group, usually from ATP, to a substrate molecule.
Identifier: GO:0033674
Synonyms: up regulation of kinase activity; up-regulation of kinase activity; upregulation of kinase activity
Parent terms: is a positive regulation of phosphorylation; is a positive regulation of catalytic activity; is a regulation of kinase activity
Child terms with annotated genes: positive regulation of protein kinase activity (35)
